Kinase: PRKCG (protein kinase C gamma)
Organism: Homo sapiens
Source: KEA3, prePPI library
Content: binding partners predicted by PrePPI

Interacting proteins (886):
AAAS, AAK1, ABI2, ABL1, ABRAXAS1, ACAP1, ACAP2, ACR, ACVR1B, ACVR1C, ADAP1, ADCY1, ADCY8, ADNP, ADORA1, ADRA1B, ADRA2A, ADRB2, AFAP1, AFF2, AGAP1, AGAP11, AGAP3, AGAP5, AGFG2,
AJAP1, AKAP5, AKT1, AKT2, AKT3, ALK, AMPH, ANAPC4, ANKK1, ANKRD24, ANKRD34A, ANKRD65, ANKRD9, ANXA7, AP2A1, AP2A2, APC, APOA2, APOC3, APOE, APP, ARHGEF25, ARRB1, ARRB2, ASAP1,
ASB10, ASF1A, ASZ1, ATM, ATP1A2, ATXN1, AURKA, AURKC, BABAM1, BABAM2, BARD1, BCAR1, BCL2, BCOR, BDNF, BIRC7, BMPR1A, BMPR1B, BMPR2, BMX, BOD1L2, BRCA1, BRCC3, BRSK1, BRSK2,
BSN, BTK, BTRC, BUB1B, BUB3, C2CD3, C2CD4B, C2CD4C, CACNA1A, CACNA1B, CACNB3, CALB1, CALML3, CALR, CAMK1, CAMK1D, CAMK1G, CAMK2A, CAMK2B, CAMK2D, CAMKK1, CAMKK2, CAMKV, CAMTA2, CASK,
CASP3, CASR, CBLB, CBLC, CCHCR1, CCK, CCNA2, CCNB1, CCND1, CCND2, CCND3, CCNE1, CCNF, CCNO, CD19, CD28, CD2AP, CD5, CD74, CD8B, CDC27, CDC42, CDC42BPA, CDC42BPB, CDC42BPG,
CDK1, CDK11A, CDK13, CDK14, CDK18, CDK2, CDK3, CDK4, CDK5, CDK5R1, CDK5R2, CDK6, CDK7, CDKL1, CDKL2, CDKL3, CDKL4, CDKN2A, CDKN2D, CHAT, CHEK1, CHP2, CHRNA4, CHRNA7, CHRNB2,
CHST10, CHUK, CIDEA, CIT, CIZ1, CLN3, CLN6, CNGB3, CNR1, COBL, CPNE5, CPNE6, CPNE7, CPNE9, CRH, CRHBP, CSF2, CSNK1A1, CSNK1A1L, CSNK1D, CSNK1E, CSNK1G1, CSNK2A1, CSNK2A3, CST3,
CTNND2, CTR9, CUL1, CUL3, CX3CL1, CYTH2, DAB2, DAP, DAPK1, DAPK2, DAPK3, DBH, DCAF4, DCAF5, DCLK1, DCLK2, DCLK3, DDR2, DDX31, DDX3X, DGKI, DGKQ, DGKZ, DIPK2A, DLG4,
DLX2, DMPK, DNM2, DOC2A, DOC2B, DRD1, DRD2, DRD3, DRD5, DVL1, DVL2, DVL3, DYRK1A, DYRK1B, EGFR, EGLN2, EGR1, EGR2, EIF2AK1, EIF2AK3, EIF2AK4, EIF4A3, EIF4E, EIF4E1B, EMSY,
EP300, EPB41L1, EPHA1, EPHA10, EPHA4, EPHA8, EPHB1, EPHB2, EPHB6, EPO, ERBB3, ERCC8, ERN1, ERN2, ESPN, ESPNL, ESR2, EXO1, EXOC5, EYA1, EYA2, EYA3, F12, F2, FBXW4,
FBXW7, FCER1A, FEM1A, FER1L5, FGD2, FGF10, FGFR1, FGFR2, FGFR3, FGFR4, FLNA, FLNC, FLT4, FN1, FOS, FOSL1, FOXO1, FOXP3, FSCN2, FURIN, FYN, FZD9, FZR1, GABRA1, GABRA4,
GABRA5, GABRB1, GABRB3, GALR2, GALR3, GDF2, GFAP, GIMAP5, GIPC1, GIT1, GIT2, GJA1, GJA3, GLI1, GLI2, GLP1R, GNA11, GNAO1, GNAQ, GNB1, GRB2, GRIA1, GRIA4, GRIN1, GRIN2A,
GRIN2B, GRIN2C, GRIN2D, GRK1, GRK2, GRK3, GRK4, GRK5, GRK6, GRK7, GRM1, GRM4, GRM5, GRM7, GRM8, GRPR, GSK3A, GSK3B, GUCY2D, GUCY2F, H1-1, H1-2, H2AX, H3-4, H3C1,
HABP4, HCAR2, HCAR3, HCRT, HDAC1, HDAC4, HDAC6, HECTD1, HGS, HIPK1, HIPK2, HIPK3, HIPK4, HMGA1, HMGB1, HRAS, HRH3, HSP90AA1, HSP90AB1, HSPA1L, HSPA4, HSPA5, HSPBP1, HSPD1, HTR2A,
HTR2B, HTT, IBTK, IGF1R, IGF2BP1, IKBKB, IKBKE, IKBKG, IKZF4, IL10, IL16, IL1B, IL2, IL27RA, IL4, INPP5J, INPP5K, INPPL1, INS, INSR, INSRR, IRAK1, IRAK2, IRAK3, IRS1,
IRS2, IRS4, ITCH, ITGA5, ITGA8, ITGB2, ITGB3, ITPR3, ITSN1, JAK1, JAK2, JAK3, JUN, KALRN, KAT2A, KCNQ2, KDR, KIT, KLF5, KLK8, KRAS, KSR1, KSR2, LATS1, LATS2,
LCK, LDB3, LHX8, LIMK1, LIMK2, LMTK1, LNX1, LRRK2, LTK, LYN, MADD, MAK, MAP2K1, MAP2K2, MAP2K3, MAP2K5, MAP2K6, MAP2K7, MAP3K1, MAP3K10, MAP3K11, MAP3K14, MAP3K15, MAP3K19, MAP3K2,
MAP3K20, MAP3K21, MAP3K3, MAP3K4, MAP3K5, MAP3K6, MAP3K7, MAP3K8, MAP3K9, MAP4K1, MAP4K2, MAP4K5, MAPK1, MAPK10, MAPK11, MAPK12, MAPK13, MAPK14, MAPK15, MAPK3, MAPK4, MAPK6, MAPK7, MAPK8, MAPK8IP1,
MAPK8IP2, MAPK8IP3, MAPK9, MAPKAPK5, MAPRE3, MARK2, MARK3, MARK4, MAS1, MASP1, MASP2, MAST1, MAST2, MAST3, MAST4, MATK, MCTP2, MDM2, MDM4, MIB2, MINK1, MKNK1, MKNK2, MLH1, MLH3,
MLXIPL, MMS19, MOS, MRE11, MSH2, MSH3, MSH4, MSH5, MSH6, MTOR, MUTYH, MYC, MYH6, MYH9, MYLIP, MYLK, MYLK2, MYLK3, MYLK4, MYO3B, MYOD1, MYOF, N4BP1, NCCRP1, NCK1,
NCOR1, NCOR2, NEDD4, NEDD4L, NEK1, NEK10, NEK11, NEK2, NEK3, NEK4, NEK5, NEK6, NEK7, NEK8, NEK9, NETO1, NEUROD2, NFE2L2, NFKB1, NFKBIA, NGF, NIM1K, NKD2, NLGN3, NOS1,
NOTCH1, NOTCH4, NOXA1, NPAS1, NPAS4, NPC1, NPM1, NPM2, NPPC, NR1H2, NRGN, NTF4, NTRK1, NTRK2, NTRK3, NUAK1, NUAK2, NUB1, NUMB, NYAP1, OBSCN, OCLN, OTOF, OXT, PA2G4,
PACSIN3, PAFAH1B1, PAK1, PAK2, PAK3, PAK4, PAK5, PAK6, PARD3, PARD6A, PARD6B, PARG, PAX1, PCNA, PDE1B, PDE3B, PDE5A, PDGFA, PDGFB, PDGFRA, PDGFRB, PDLIM5, PDPK1, PEAK1, PEBP1,
PHACTR3, PHKG1, PHKG2, PHLDA3, PICK1, PIK3R4, PIM1, PIM2, PIM3, PINK1, PITX3, PKIA, PKM, PKN1, PKN2, PKN3, PLA2G1B, PLCB1, PLCB2, PLCB3, PLCB4, PLCD1, PLCG2, PLD1, PLK1,
PLK3, PLK5, PML, PMS1, PMS2, PMS2P1, PMS2P11, PNCK, PNMA1, POLD3, POLH, PPARGC1A, PPARGC1B, PPP1CB, PPP1R14A, PPP1R27, PPP2CA, PPP2CB, PRKAA1, PRKAA2, PRKACA, PRKACB, PRKACG, PRKAR1A, PRKAR1B,
PRKAR2A, PRKAR2B, PRKCA, PRKCB, PRKCD, PRKCE, PRKCG, PRKCH, PRKCI, PRKCQ, PRKCZ, PRKD1, PRKD2, PRKD3, PRKG1, PRKG2, PRKN, PSEN2, PSKH1, PSKH2, PSMA1, PSMA3, PSMA4, PSMB1, PSMB2,
PSMB3, PSMB5, PSMB6, PSMB7, PSMB8, PSMB9, PSMD1, PSMD10, PSMD2, PSMD4, PSME1, PSME3, PTEN, PTK2B, PTK6, PTN, PTPN1, PTPN11, PTPN22, PTPN3, PTPN6, PTPRE, RAC1, RAD18, RAD23B,
RAD50, RAD51, RANBP10, RANBP9, RAPGEF3, RARA, RASAL1, RASGRF1, RBBP4, RBBP6, RELA, RET, RGS17, RGS19, RGS2, RGS3, RGS7, RHOA, RIGI, RIMS4, RIPK1, RIPK2, RNF151, RNF168, RNF180,
RNF31, RNF8, ROCK1, ROCK2, RPS3, RPS6KA1, RPS6KA2, RPS6KA3, RPS6KA4, RPS6KA6, RPS6KB1, RPS6KB2, RPS6KC1, RPS6KL1, RSF1, RTEL1, RUBCN, S100B, SBK1, SBK2, SCN3A, SCRIB, SCYL1, SDC2, SERPINB12,
SFN, SGK1, SGK2, SGK3, SGSM1, SGSM3, SH2B2, SH3D19, SHC1, SHC3, SHH, SIK1, SIK2, SIRT1, SLC24A2, SLC6A1, SLK, SLX4, SMAD3, SMAD4, SMAD7, SMARCB1, SMC3, SMG5, SMPD3,
SMURF1, SNAP25, SNCA, SOCS1, SOCS3, SPEG, SQSTM1, SRC, SRMS, SRPK1, SRPK2, SRPK3, STAT3, STAT5B, STAT6, STK11, STK25, STK3, STK31, STK32A, STK32B, STK32C, STK35, STK38L, STK4,
STK40, STKLD1, STMN3, STUB1, STXBP1, SUMO1, SUMO2, SYK, SYN1, SYT1, SYT12, SYT15, SYT4, SYT5, SYT6, SYT7, SYT8, SYVN1, TACR1, TAF1, TAF9, TAOK2, TAOK3, TBC1D16, TBCK,
TBX21, TDG, TERF1, TERF2, TESK1, TEX15, TFAP4, TGFB1, TGFBR1, TGFBR2, TH, THRA, TIA1, TIAM1, TIMP1, TIMP3, TLK1, TLK2, TMEM161A, TMOD2, TNF, TNFSF11, TNIK, TNK2, TNKS,
TNKS2, TNNI3, TNNI3K, TNRC6A, TOP2A, TP53, TP73, TRAF2, TRAF6, TREX1, TRIB1, TRIB2, TRIB3, TRIM5, TRIM9, TRIO, TSC1, TSSK1B, TSSK2, TSSK3, TSSK4, TSSK6, TTBK1, TTBK2, UBE2B,
UBE2D1, UBE2N, UBE2V1, UBE2V2, UBE3A, UBXN1, UCN, UIMC1, ULK1, UNC13A, UNC13C, UNC13D, USP1, USP10, USP2, USP36, USP39, USP4, USP44, USP5, VAV1, VAV3, VCP, VSX1, VTN,
WDR33, WNK2, WNK3, YBX2, YWHAB, YWHAE, YWHAG, YWHAH, YWHAQ, YWHAZ, ZAP70
